Organism: Gallus gallus
Source: Gene Ontology annotations
Aspect: biological process
Evidence codes: IEA electronic annotation

Genes annotated directly (1):
- TBX20 (T-box 20): involved in, IEA

Further genes annotated to more specific terms (4):
- BMPR2 (bone morphogenetic protein receptor type 2)
- BMPR1A (bone morphogenetic protein receptor type 1A)
- ADAMTS19 (ADAM metallopeptidase with thrombospondin type 1 motif, 19)
- ZFPM1 (zinc finger protein, FOG family member 1)

GO term: tricuspid valve development
The progression of the tricuspid valve over time, from its formation to the mature structure.
Identifier: GO:0003175
Parent terms: is a atrioventricular valve development
Child terms with annotated genes: tricuspid valve morphogenesis (4)
